Low Grade Lymphoma (Neoplasm)
Homo sapiens, Harmonizome dataset DisGeNET Gene-Disease Associations

Link: https://www.disgenet.org/browser/0/1/0/C0079747
Set type: disease
Association: gene-disease associations curated from genetic association studies
Measurement: genetic association by data aggregation from genome-wide association and other genetic association studies

Genes (38):
BCL10, BCL2, BCL6, BHMT, CASP10, CBS, CD40LG, CD70, CDKN1B, CHEK2, CIB1, CSF2, CSF3, CYP2E1, DCTN6, EPHX1, FPGS, HLA-DRB1, IFI27, IFNA2, MTHFR, MYC, PAEP, PREP, PRF1,
PSMD9, PTPN22, RAD54B, RAD54L, SHMT1, SKP2, TFRC, TICAM2, TMED7, TMED7-TICAM2, TP53, TYMS, ZNRD2
